Set: GI-1
Species: Homo sapiens
Database: Harmonizome dataset COSMIC Cell Line Gene CNV Profiles
Description: A immortal human brain-derived cell line cell that has the characteristics: Human glioma separated from gliosarcoma. (Cell Line Ontology, CLO_0050634)
Set type: cell line
Association: gene-cell line associations by copy number variation of gene across cell lines
Measurement: copy number variation by microarray

High copy number (50):
- PTGFRN (prostaglandin F2 receptor inhibitor)
- ATP6V1C1 (ATPase H+ transporting V1 subunit C1)
- AZIN1 (antizyme inhibitor 1)
- SLC12A7 (solute carrier family 12 member 7)
- MIR4457 (microRNA 4457)
- CLPTM1L (CLPTM1 like)
- NKD2 (NKD inhibitor of Wnt signaling pathway 2)
- LOC100506688
- IRX4 (iroquois homeobox 4)
- MIR4635 (microRNA 4635)
- NDUFS6 (NADH:ubiquinone oxidoreductase subunit S6)
- TPPP (tubulin polymerization promoting protein)
- MRPL36 (mitochondrial ribosomal protein L36)
- SLC9A3 (solute carrier family 9 member A3)
- LOC100996325
- MIR4277 (microRNA 4277)
- SLC6A19 (solute carrier family 6 member 19)
- MIR4456 (microRNA 4456)
- TRIP13 (thyroid hormone receptor interactor 13)
- SLC9A3-OT1 (SLC9A3 3' UTR overlapping transcript 1)
- CEP72 (centrosomal protein 72)
- EXOC3 (exocyst complex component 3)
- SLC6A18 (solute carrier family 6 member 18)
- LPCAT1 (lysophosphatidylcholine acyltransferase 1)
- TERT (telomerase reverse transcriptase)
- SDHAP3 (SDHA pseudogene 3)
- LOC728613
- SLC6A3 (solute carrier family 6 member 3)
- ZDHHC11 (zDHHC palmitoyltransferase 11)
- C1orf87 (chromosome 1 open reading frame 87)
- HSD52 (uncharacterized LOC729467)
- FGGY (FGGY carbohydrate kinase domain containing)
- JUN (Jun proto-oncogene, AP-1 transcription factor subunit)
- ATP6V0E2-AS1 (ATP6V0E2 antisense RNA 1)
- MYSM1 (Myb like, SWIRM and MPN domains 1)
- DAB1 (DAB adaptor protein 1)
- HOOK1 (hook microtubule tethering protein 1)
- ZNF862 (zinc finger protein 862)
- OMA1 (OMA1 zinc metallopeptidase)
- ATP6V0E2 (ATPase H+ transporting V0 subunit e2)
- TACSTD2 (tumor associated calcium signal transducer 2)
- CYP2J2 (cytochrome P450 family 2 subfamily J member 2)
- MIR4711 (microRNA 4711)
- DPP6 (dipeptidyl peptidase like 6)
- USP33 (ubiquitin specific peptidase 33)
- AK5 (adenylate kinase 5)
- ZZZ3 (zinc finger ZZ-type containing 3)
- PIGK (phosphatidylinositol glycan anchor biosynthesis class K)
- ST6GALNAC5 (ST6 N-acetylgalactosaminide alpha-2,6-sialyltransferase 5)
- BRD9 (bromodomain containing 9)

Low copy number (3):
- GSTTP2 (glutathione S-transferase theta pseudogene 2)
- LOC391322 (D-dopachrome tautomerase-like)
- GSTT1 (glutathione S-transferase theta 1)
